# SOX2 (SRY-box transcription factor 2)

Organism: Homo sapiens
Source: ChEA3 tissue library, fibroblast
Content: genes co-expressed with the factor in samples of this tissue

Co-expressed genes (300):
POU5F1, ST6GAL1, SYT6, CBX2, AIF1L, N4BP3, RCOR2, WNK2, MYCN, NECTIN1, TENT5B, AC007325.2, F11R, SALL2, CACNA2D2, KLRG2, CD24, TUBB2B, LIN28A, CAMKV, GLDC, MAP7, TMEM125, AP1M2, KCNQ2,
NMRK2, CNMD, RCC2, RIMS4, PHC1, DENND1C, SPINT1, CXADR, WSCD1, SINHCAF, ETV4, YBX2, CCDC88C, VRTN, GDF3, RNF44, CLDN6, TJP3, PDZD4, ZSCAN10, CBLC, JPH1, FGFR2, PIM2, IQGAP2,
TNFRSF8, CGN, SALL4, GRIK5, SEPHS1, KDF1, PRSS8, ZFP42, TUNAR, LARGE2, BEND4, EPHA1, FA2H, STK26, LSR, JARID2, VANGL2, TC2N, ZIC2, KCNK5, TAFA4, CRIPTO, SPTBN2, LIN28B, PLAAT5,
MAL2, TMC6, PCDH1, CRABP1, HOOK1, CRIP3, UGT3A2, IGF2BP1, COL26A1, ZIC3, CDH1, PRSS45P, COBL, SORL1, SLC16A1, IGSF9B, LRRN1, TERF1, CECR2, FRAT2, ALPL, SMIM10L2A, TRIM71, LRATD2, CDC42BPG,
KIF26A, ZDHHC22, VASH2, GPR27, SCG3, KIF21B, LHFPL4, CRYBG2, KDR, CDK18, RP11-544M22.13, AASS, GABRB3, SNRPN, CALB1, C13orf42, TMEM151B, CHST4, GALNT17, ADD2, CGNL1, GPC4, RP5-862P8.2, FOXD3, ANO9,
CLDN7, NBEAL2, PRKCQ, BNIP3P9, IGSF9, GPRIN2, PALM3, L1TD1, USP44, ESRP1, ACTN3, CELSR3, CACNA1B, AFDN, PNMA3, GRB7, PALD1, PTPRZ1, NKAIN1, DPYSL3, PRODH, POLR3G, DSG2, RAB15, PLEKHG4B,
PODXL, SEMA6A, MEX3A, CYP2S1, IGDCC3, PTPN6, SMPDL3B, PRSS50, PRDM14, ADRA2B, EPCAM, ARID3B, CBS, APELA, SOX13, IGLON5, FAM169A, SLC7A3, COL9A3, IL17RD, RAC3, CELSR2, KDM1A, LCK, UNC13A,
ZNF204P, CDH3, INPP5D, CACNG5, PROKR1, PROM1, GRID2, POU5F1P3, SBK1, KIRREL2, PLA2G3, DNMT3B, PARP1, PRKCG, KLHDC7A, LLGL2, HIC2, PSIP1, FGFBP3, NKX1-2, JPH3, LPCAT1, TRIM24, NLGN4X, GCNT2,
CARD11, IGF2BP3, P2RY1, KLHL23, MARCKSL1, IGSF21, SEMA4D, RPS6KA1, MBTD1, GAL3ST3, MFSD6L, UGP2, FXYD6, ARHGAP4, RIMS3, ERBB2, RP11-554D14.2, RAB11FIP4, B4GALNT3, CARMIL2, HCN4, NIPSNAP1, FGFR4, MAT1A, IGSF3,
RBM47, ARHGAP45, CDHR1, DAZL, TMEM278, PHF21B, LINGO1, LRRC61, PLCH1, ST14, DUSP16, HSD11B2, C2CD4C, UNC5D, KLKB1, NUP210, SYT3, PRR36, AKAP1, FGF19, GDPD2, RHPN1, CRMP1, HTR2C, TTC9,
VWDE, EPHX3, ARHGEF16, LY6L, C6orf15, EPB41, TDRP, LRIG1, PCSK9, ZBED10P, TRIM28, SLC16A9, SIT1, GLS2, CAMSAP3, GH2, HTR7, B3GNT7, ZMYM3, DCAF12L1, DSC2, PROKR2, NUDT10, TMEFF1, FAM131B,
CRYGFP, FHDC1, ABHD12B, NALF2, KCNG3, FZD3, TKT, GPC3, ENTREP1, AQP4, SCNN1B, NASP, NMU, FREM2, SMO, PTPRD, DDR1, HMGCR, EPB41L4B, TSPAN15, NXPH2, NLN, CCNB1IP1, PROK2, GPC2
